Organism: Homo sapiens
Source: Alliance of Genome Resources disease annotations
Evidence codes: IAGP association of genotype and phenotype

Associated genes (1):
- TSEN34 (tRNA splicing endonuclease subunit 34): implicated, IAGP

Disease: pontocerebellar hypoplasia type 2C
A severe pontocerebellar hypoplasia that is characterized by progressive microcephaly, extrapyramidal dyskinesia, seizure and failure to thrive, has material basis in autosomal recessive inheritance of mutation in the TSEN34 gene.
Identifier: DOID:0060269
Synonyms: PCH2C; TSEN34-RELATED CONDITION
Parent terms: is a autosomal recessive disease; is a pontocerebellar hypoplasia type 2
